GO term: DNA recombinase disassembly
Species: Xenopus tropicalis
Database: Gene Ontology annotations
Description: The disaggregation of a DNA recombinase complex into its constituent strand exchange proteins (recombinases).
Identifier: GO:1990986
Parent terms: is a protein-DNA complex disassembly
Aspect: biological process
Evidence codes: ISS sequence or structural similarity

Genes annotated directly (1):
- fignl1 (fidgetin-like 1): acts upstream of or within, ISS
